Organism: Homo sapiens
Source: Enrichr library DepMap CRISPR GeneDependency CellLines 2023
Set type: genes whose CRISPR knockout reduces the fitness of a cancer cell line
Resource: https://depmap.org/

Genes (295):
LSM12, CNOT2, NFATC2IP, TAF1D, SMARCC1, VPS35L, PPHLN1, ARMC5, PRRC2A, GLRX3, PTP4A2, NCOA5, CDK6, ZNF593, RABIF, HSPA13, BRCA1, LENG8, SHC1, UBR5, UBE2H, ZBTB7A, VEZT, ZC3H3, RAPGEF1,
C18ORF21, MAEA, PEX1, IRF2BP2, LRRC37A2, MED19, FOSL1, POLR1G, UFC1, MED24, OST4, ATXN10, CEBPB, ADAT3, ITGB1, TEAD3, BAP1, RAB35, SPATA31A7, UBIAD1, RBM15, EMC4, WDR26, MED25, MARCHF5,
CDC25B, MAFF, DDRGK1, PALB2, OR8A1, FLII, PHF12, KRTAP4-9, OR4K1, APH1A, WASF2, RBIS, HNF1B, MBTD1, TADA2A, PRPF39, ZNF322, RAF1, IST1, RMND5A, UBE2Z, PSTK, IDH3A, CEP131, TBC1D10C,
DNAJC21, TLN1, SHLD2, KMT2B, EGLN1, INTS14, LIN54, NSMCE4A, DUXA, MRE11, METTL15, H3-4, STRIP1, STX4, ELAVL1, SEPSECS, SLC39A10, LIN9, LRRC37B, TEN1, DLG5, SLC3A2, YEATS2, RAB6A, CERS2,
PXN, CSNK2A1, MCMBP, ARF1, GRHL2, UBE2V1, CASC3, ZNF236, LSM14A, PRDX2, TRIM28, TSPYL5, GSDMA, GMNN, GOLGA8N, ZC3H10, NDE1, PSENEN, ADRM1, RAB10, RBM33, SNRNP48, TNS3, EGFR, PNKP,
VPS29, PIK3R4, PSMG1, BCAR1, H3-3B, DCTN1, CYFIP1, CRK, SINHCAF, SEPHS2, MPRIP, MESD, PTTG1, GON4L, UFL1, CPAMD8, BRK1, NCSTN, RFK, OR4C46, MYBL2, PDCD6IP, CNOT9, RAC3, ATMIN,
HSBP1, MSL1, ARID2, SSBP3, E2F1, JKAMP, NUP35, EEFSEC, AQP7, SFTA2, CAND1, ICE2, DDA1, ZFP36L1, NCKAP1, NME2, NACA2, INTS15, FAF2, RRAGA, RRAGC, KRTAP5-1, VTA1, VCL, FAAP20,
HAPSTR1, VPS52, GOLGA8R, LENG1, SLC2A1, ARF6, CTC1, CIT, CDK5RAP3, CNN2, POLR3D, USE1, PTPN1, CD276, VPS53, KIF14, ALX3, SLC7A5, ADAMTSL5, PC, NSMCE1, TUBB4B, CFDP1, VPS4A, ERBB2,
ALG10B, RANBP1, CCDC93, KLF5, AIP, CXXC1, OTUD5, RSRC2, ARHGEF7, ACSL3, VPS16, CASTOR2, IMPDH2, ILK, UBA5, BET1, SERF2, SLC7A1, RAB7A, WWTR1, BRD7, STT3A, CHMP1A, NUP58, TOX4,
MED7, ACOX1, CUL2, UFM1, EIF5B, INTS10, KRTAP5-3, CSH2, KRAS, SETD2, STXBP3, SPACDR, MIX23, BRPF1, ZNF638, TBL1XR1, INTS13, YAP1, SEPTIN9, TRIO, PSMF1, PCNX3, SOX9, CMIP, USP34,
ORC3, ESCO2, ZC3H13, FERMT2, EFR3A, FBXO7, ZZZ3, C9orf78, NSMCE2, SHOC2, RELA, EDC4, DOCK5, ODR4, HAP1, BARD1, VPS4B, ADSS2, PDCL, CSDE1, ARPC2, POT1, SLC4A7, TEAD1, PRCC,
KMT5B, KIFBP, SLC1A5, SCYL1, SMARCA4, RBM10, UBA6, PHF8, MED10, ITGA3, HK2, GOLGA6L6, RGP1, CD2BP2, GAB1, JUNB, PNISR, FIS1, PKN2, RANBP3

Set: SNU-213
